Chromosome 4
Mus musculus, miEAA, miRBase Chromosomes precursor

microRNAs (56):
- mmu-mir-101a
- mmu-mir-12196
- mmu-mir-1958
- mmu-mir-200a
- mmu-mir-200b
- mmu-mir-207
- mmu-mir-2139
- mmu-mir-3094
- mmu-mir-3095
- mmu-mir-30c-1
- mmu-mir-30e
- mmu-mir-30f
- mmu-mir-31
- mmu-mir-32
- mmu-mir-3471-1
- mmu-mir-3471-2
- mmu-mir-34a
- mmu-mir-429
- mmu-mir-455
- mmu-mir-491
- mmu-mir-5106
- mmu-mir-5120
- mmu-mir-5122
- mmu-mir-5123
- mmu-mir-5616
- mmu-mir-6397
- mmu-mir-6398
- mmu-mir-6399
- mmu-mir-6400
- mmu-mir-6402
- mmu-mir-6403
- mmu-mir-684-2
- mmu-mir-692-2
- mmu-mir-697
- mmu-mir-698
- mmu-mir-700
- mmu-mir-7015
- mmu-mir-7016
- mmu-mir-7017
- mmu-mir-7018
- mmu-mir-7019
- mmu-mir-7020
- mmu-mir-7021
- mmu-mir-7022
- mmu-mir-7023
- mmu-mir-7119
- mmu-mir-7226
- mmu-mir-7227
- mmu-mir-761
- mmu-mir-7658
- mmu-mir-8118
- mmu-mir-8119
- mmu-mir-872
- mmu-mir-873a
- mmu-mir-873b
- mmu-mir-876
